Organism: Caenorhabditis elegans
Source: Gene Ontology annotations
Aspect: biological process
Evidence codes: IEA electronic annotation

Genes annotated directly: involved in, IEA (9):
C31H2.4 cat-2 fah-1 gst-42 gst-43 hpd-1 pah-1 tatn-1 Y53G8B.1

Further genes annotated to more specific terms (12):
- haao-1 (3-hydroxyanthranilate 3,4-dioxygenase)
- afmd-1 (BD-FAE-like domain-containing protein)
- uroc-1 (putative urocanate hydratase)
- kynu-1 (Kynureninase)
- cpin-1 (Amidohydrolase-related domain-containing protein)
- amdh-1 (putative imidazolonepropionase)
- qns-1 (Glutamine-dependent NAD(+) synthetase;NAD/GMP synthase domain-containing protein)
- hgo-1 (Homogentisate 1,2-dioxygenase)
- afmd-2 (Abhydrolase_3 domain-containing protein;Alpha/beta hydrolase fold-3 domain-containing protein)
- tdo-2 (Tryptophan 2,3-dioxygenase)
- kmo-1 (Kynurenine 3-monooxygenase)
- haly-1 (Histidine ammonia-lyase)

GO term: aromatic amino acid metabolic process
The chemical reactions and pathways involving aromatic amino acid family, amino acids with aromatic ring (phenylalanine, tyrosine, tryptophan).
Identifier: GO:0009072
Synonyms: aromatic amino acid family metabolic process; aromatic amino acid family metabolism
Parent terms: is a amino acid metabolic process; is a carboxylic acid metabolic process
Child terms with annotated genes: aromatic amino acid biosynthetic process (1); aromatic amino acid catabolic process (19); 'de novo' NAD+ biosynthetic process from L-tryptophan (4)
